immunological synapse (GO:0001772)
Mus musculus, miEAA, GO Annotations indirect mature

microRNAs (113):
- mmu-let-7b-5p
- mmu-miR-106a-5p
- mmu-miR-106b-5p
- mmu-miR-10a-5p
- mmu-miR-10b-5p
- mmu-miR-1187
- mmu-miR-1192
- mmu-miR-1198-5p
- mmu-miR-1199-5p
- mmu-miR-124-3p
- mmu-miR-1264-3p
- mmu-miR-126a-5p
- mmu-miR-129-5p
- mmu-miR-130a-3p
- mmu-miR-130b-3p
- mmu-miR-139-5p
- mmu-miR-142a-5p
- mmu-miR-148a-3p
- mmu-miR-148b-3p
- mmu-miR-149-5p
- mmu-miR-152-3p
- mmu-miR-155-5p
- mmu-miR-15a-5p
- mmu-miR-17-5p
- mmu-miR-181a-5p
- mmu-miR-1912-3p
- mmu-miR-1964-5p
- mmu-miR-1968-5p
- mmu-miR-19a-3p
- mmu-miR-19b-3p
- mmu-miR-1b-5p
- mmu-miR-20a-5p
- mmu-miR-20b-5p
- mmu-miR-223-3p
- mmu-miR-24-3p
- mmu-miR-26a-5p
- mmu-miR-290a-5p
- mmu-miR-292a-5p
- mmu-miR-297a-5p
- mmu-miR-297b-3p
- mmu-miR-297b-5p
- mmu-miR-297c-5p
- mmu-miR-301a-3p
- mmu-miR-301b-3p
- mmu-miR-3074-5p
- mmu-miR-3082-5p
- mmu-miR-30e-5p
- mmu-miR-31-5p
- mmu-miR-3108-5p
- mmu-miR-320-3p
- mmu-miR-324-3p
- mmu-miR-331-5p
- mmu-miR-339-5p
- mmu-miR-340-5p
- mmu-miR-344d-3p
- mmu-miR-344e-3p
- mmu-miR-362-5p
- mmu-miR-384-3p
- mmu-miR-3967
- mmu-miR-3969
- mmu-miR-3971
- mmu-miR-410-3p
- mmu-miR-425-5p
- mmu-miR-466a-3p
- mmu-miR-466a-5p
- mmu-miR-466b-3p
- mmu-miR-466c-3p
- mmu-miR-466d-3p
- mmu-miR-466d-5p
- mmu-miR-466e-3p
- mmu-miR-466e-5p
- mmu-miR-466h-5p
- mmu-miR-466i-5p
- mmu-miR-466j
- mmu-miR-466k
- mmu-miR-466l-5p
- mmu-miR-466m-3p
- mmu-miR-466m-5p
- mmu-miR-466n-3p
- mmu-miR-466n-5p
- mmu-miR-466o-3p
- mmu-miR-466p-3p
- mmu-miR-466p-5p
- mmu-miR-467g
- mmu-miR-495-3p
- mmu-miR-504-5p
- mmu-miR-5098
- mmu-miR-5101
- mmu-miR-511-3p
- mmu-miR-5121
- mmu-miR-5135
- mmu-miR-532-3p
- mmu-miR-541-5p
- mmu-miR-546
- mmu-miR-590-3p
- mmu-miR-665-3p
- mmu-miR-669f-3p
- mmu-miR-669m-3p
- mmu-miR-669m-5p
- mmu-miR-670-5p
- mmu-miR-686
- mmu-miR-691
- mmu-miR-692
- mmu-miR-694
- mmu-miR-706
- mmu-miR-709
- mmu-miR-721
- mmu-miR-743a-3p
- mmu-miR-743b-3p
- mmu-miR-7b-5p
- mmu-miR-875-3p
- mmu-miR-9-5p
- mmu-miR-93-5p
